Organism: Caenorhabditis elegans
Source: WormEnrichr library GO Biological Process 2018
Set type: genes annotated to a Gene Ontology biological process

Genes (90):
- alg-1 (Protein argonaute-1)
- alg-2 (Protein argonaute-1)
- atx-2 (Ataxin-2 homolog;Sm domain-containing protein)
- C11D2.7 (PUA domain-containing protein)
- cdc-73 (Cell division cycle protein 73)
- cgh-1 (ATP-dependent RNA helicase cgh-1)
- csr-1 (Piwi domain-containing protein)
- drh-3 (Helicase ATP-binding domain-containing protein)
- drr-2 (RRM domain-containing protein)
- edc-3 (DFDF domain-containing protein)
- egl-45 (Eukaryotic translation initiation factor 3 subunit A)
- ego-1 (RNA-directed RNA polymerase)
- eif-2D (SUI1 domain-containing protein)
- eif-2gamma (protein-synthesizing GTPase)
- eif-6 (Eukaryotic translation initiation factor 6)
- ekl-1 (Tudor domain-containing protein)
- elli-1 (Enlarged germline granules protein 1)
- etr-1 (RRM domain-containing protein)
- F10E7.5 (Ribosome assembly factor mrt4)
- F40F8.11 (NADAR domain-containing protein)
- F44G4.1 (Brix domain-containing protein F44G4.1)
- F55F10.1 (Midasin;VWFA domain-containing protein)
- gcn-2 (Eukaryotic translation initiation factor 2-alpha kinase gcn-2)
- gldi-1 (NLE domain-containing protein;WD_REPEATS_REGION domain-containing protein)
- isy-1 (Protein isy-1)
- K12H4.3 (Ribosome biogenesis protein BRX1 homolog)
- lpd-6 (Brix domain-containing protein)
- lsm-3 (U6 snRNA-associated Sm-like protein LSm3)
- lsm-4 (putative U6 snRNA-associated Sm-like protein LSm4)
- luc-7L (LUC7-related splicing factor homolog)
- luc-7L3 (Luc7-like protein 3)
- meg-3 (uncharacterized protein)
- meg-4 (J domain-containing protein)
- mrpl-11 (Large ribosomal subunit protein uL11m)
- mrpl-20 (Mitochondrial Ribosomal Protein, Large)
- mrps-11 (Ribosomal protein S11)
- mrps-7 (Small ribosomal subunit protein uS7m)
- nol-53 (Ribosome biogenesis protein NOP53)
- patr-1 (Protein PAT1 homolog 1)
- pptr-1 (Serine/threonine-protein phosphatase 2A regulatory subunit pptr-1)
- pptr-2 (Serine/threonine protein phosphatase 2A regulatory subunit)
- pro-1 (Pre-rRNA-processing protein pro-1)
- prp-18 (Pre-mRNA-splicing factor 18)
- prp-19 (Pre-mRNA-processing factor 19)
- rbm-22 (Pre-mRNA-splicing factor RBM22)
- repo-1 (Splicing factor 3A subunit 2)
- rpb-4 (RNA polymerase Rpb4/RPC9 core domain-containing protein)
- rpl-10L (Large ribosomal subunit protein uL16)
- rpl-11.1 (Large ribosomal subunit protein uL5A)
- rpl-11.2 (Large ribosomal subunit protein uL5B)
- rpl-12 (Large ribosomal subunit protein uL11)
- rpl-23A.1 (Large ribosomal subunit protein uL23A)
- rpl-23A.2 (Large ribosomal subunit protein uL23B)
- rpl-24 (Large ribosomal subunit protein eL24)
- rpl-3 (Large ribosomal subunit protein uL3)
- rpl-38 (Large ribosomal subunit protein eL38)
- rpl-5 (Large ribosomal subunit protein uL18)
- rpl-6 (Large ribosomal subunit protein eL6)
- rplp-0 (Large ribosomal subunit protein uL10)
- rps-10 (Plectin/eS10 N-terminal domain-containing protein)
- rps-14 (Small ribosomal subunit protein uS11)
- rps-15 (Small ribosomal subunit protein uS19)
- rps-19 (Small ribosomal subunit protein eS19)
- rps-27 (Small ribosomal subunit protein eS27)
- rps-28 (Small ribosomal subunit protein eS28)
- rps-5 (Small ribosomal subunit protein uS7)
- rpsa-1 (Small ribosomal subunit protein uS2)
- rrsr-1 (Ribosome biogenesis regulatory protein homolog)
- rsl-24D1 (putative ribosome biogenesis protein RLP24)
- rsp-3 (putative splicing factor, arginine/serine-rich 3)
- sel-10 (F-box/WD repeat-containing protein sel-10)
- sftb-1 (Splicing factor 3B subunit 1 domain-containing protein)
- shq-1 (Protein SHQ1 homolog)
- sir-2.4 (NAD-dependent protein deacetylase sir-2.4)
- smi-1 (Gem-associated protein 2)
- snr-1 (Small nuclear ribonucleoprotein Sm D3)
- snr-3 (Sm domain-containing protein;putative small nuclear ribonucleoprotein Sm D1)
- snr-4 (putative small nuclear ribonucleoprotein Sm D2)
- snr-6 (putative small nuclear ribonucleoprotein E)
- snrp-200 (U5 small nuclear ribonucleoprotein 200 kDa helicase)
- spk-1 (Serine/threonine-protein kinase spk-1)
- syf-1 (Pre-mRNA-splicing factor SYF1)
- syf-3 (Pre-mRNA-splicing factor Syf1/CRNKL1-like C-terminal HAT-repeats domain-containing protein)
- tag-151 (Pre-rRNA-processing protein TSR1 homolog)
- unc-75 (RRM domain-containing protein)
- Y119D3B.12 (LUC7 related splicing factor homolog;Luc7-like protein 3)
- Y47D3A.21 (Density-regulated protein homolog)
- Y54E10A.10 (Ribosome production factor 2 homolog)
- ZC434.4 (Ribosomal RNA-processing protein 7 homolog)
- ZK616.1 (RRM domain-containing protein)

Set: ribonucleoprotein complex assembly (GO:0022618)
